# GO0005764 lysosome

Organism: Rattus norvegicus
Source: miEAA, miRWalk GO mature

microRNAs (1):
rno-miR-1-3p
